# SLC13A2

Organism: Homo sapiens
Source: Enrichr library BioPlex 2017
Set type: proteins that physically interact with the named protein or belong to its complex
Resource: http://bioplex.hms.harvard.edu/

Genes (10):
POLR1F, ELOA, SEC24D, ATG9A, SARAF, UBB, PCNX3, UBA52, SCAF4, AMFR
